bloc-1 complex
Homo sapiens, Harmonizome dataset COMPARTMENTS Text-mining Protein Localization Evidence Scores

A protein complex required for the biogenesis of specialized organelles of the endosomal-lysosomal system, such as melanosomes and platelet dense granules. Many of the protein subunits are conserved between mouse and human; the mouse complex contains the Pallidin, Muted, Cappuccino, Dysbindin, Snapin, BLOS1, BLOS2, AND BLOS3 proteins. (Gene Ontology, GO_0031083)

Set type: cellular component
Association: protein-cellular component associations from automated text-mining of biomedical literature
Measurement: association by text-mining

Genes (22):
FAM91A1, DTNBP1, PI4K2A, BLOC1S6, BLOC1S1, BLOC1S3, BLOC1S5, SNAPIN, HPS1, PSMA4, PSMD9, BLOC1S4, HPS4, HPS3, WASH7P, WASH6P, WASHC1, YKT6, TYRP1, ATP7A, LAMP1, CNTLN
